Gene set: PMC7534337-TEMI A 1821581 SM9118.docx-2-DOWN-regulated DEGs
Species: Homo sapiens
Database: Enrichr library Rummagene signatures
Study: PMC7534337
Set type: gene sets mined from supplementary tables of open-access papers
Resource: https://rummagene.com/

Labelled down (19):
ASRGL1, CATSPER2, DCC, ENPP3, FPGT-TNNI3K, HIVEP2, IGF1, ITPRIPL1, MCMDC2, MFAP3L, MUC19, NKD2, PCDHB5, PLCB2, SCN3A, SCN5A, SLC38A11, TGFA, TNNI3K
